Organism: Homo sapiens
Source: Enrichr library Rummagene signatures
Set type: gene sets mined from supplementary tables of open-access papers
Resource: https://rummagene.com/

Labelled down (29):
- CANX (calnexin)
- CCN1 (cellular communication network factor 1)
- CKB (creatine kinase B)
- CNR1 (cannabinoid receptor 1)
- EFNB3 (ephrin B3)
- FABP4 (fatty acid binding protein 4)
- GATA4 (GATA binding protein 4)
- GLYR1 (glyoxylate reductase 1 homolog)
- GZMA (granzyme A)
- IL1A (interleukin 1 alpha)
- KLF10 (KLF transcription factor 10)
- KRT17 (keratin 17)
- LCN2 (lipocalin 2)
- METTL3 (methyltransferase 3, N6-adenosine-methyltransferase complex catalytic subunit)
- MLLT11 (MLLT11 transcription factor 7 cofactor)
- MYT1L (myelin transcription factor 1 like)
- NOCT (nocturnin)
- NUPR1 (nuclear protein 1, transcriptional regulator)
- PGK2 (phosphoglycerate kinase 2)
- PPIE (peptidylprolyl isomerase E)
- PVALB (parvalbumin)
- SEL1L (SEL1L adaptor subunit of SYVN1 ubiquitin ligase)
- SERPINE1 (serpin family E member 1)
- TBC1D10A (TBC1 domain family member 10A)
- TCF15 (transcription factor 15)
- THBD (thrombomodulin)
- TOB1 (transducer of ERBB2, 1)
- UTS2R (urotensin 2 receptor)
- VCAM1 (vascular cell adhesion molecule 1)

Set: PMC6145927-41467 2018 5729 MOESM6 ESM.xlsx-Chromatin Modifier Genesets-PAL PRMT5 TARGETS DN
Study: PMC6145927
